OMIM Gene-Disease Associations
Organism: Homo sapiens
Source: Harmonizome
Disease- or phenotype-causing gene mutations for heritable human diseases or phenotypes curated from biomedical publications

COL17A1, ITGB4, LAMB3, LAMC2 (epidermolysis bullosa, junctional, non-herlitz type)
IL6R ([interleukin 6, serum level of, qtl])
FLNA (terminal osseous dysplasia)
SLC35D1 (schneckenbecken dysplasia)
ADRB2 ({asthma, nocturnal, susceptibility to})
RET ({hirschsprung disease, susceptibility to, 1})
LRTOMT (deafness, autosomal recessive 63)
SOX10 (waardenburg syndrome, type 2e, with or without neurologic involvement)
PPARG ([obesity, resistance to])
CMM4 ({melanoma, cutaneous malignant, 4})
CRCS2 ({colorectal cancer, susceptibility to, 2})
SUOX (sulfite oxidase deficiency; Abnormally reduced sulfite oxidase activity. (Human Phenotype Ontology, HP_0003643))
TBP (spinocerebellar ataxia 17)
TBC1D24 (deafness , autosomal recessive 86)
KLHL10 (spermatogenic failure 11)
KIRREL3 (mental retardation, autosomal dominant 4)
DDC (aromatic l-amino acid decarboxylase deficiency)
SCN5A (cardiomyopathy, dilated, 1e)
PGAP1 (?mental retardation, autosomal recessive 42)
MTHFR, TBXT ({neural tube defects, susceptibility to})
WAS (thrombocytopenia, x-linked, intermittent)
ALDH3A2 (sjogren-larsson syndrome; OMIM mapping confirmed by DO. [LS]. (Human Disease Ontology, DOID_14501))
EDARADD (ectodermal dysplasia 11b, hypohidrotic/hair/tooth type, autosomal recessive)
BMND11 ([bone mineral density qtl 11])
COD2 (cone dystrophy, progressive x-linked, 2)
ASCL1, BDNF, EDN3, RET (central hypoventilation syndrome, congenital)
CRCS5 ({colorectal cancer, susceptibility to, 5})
ATFB2 (atrial fibrillation, familial, 2)
CACNA1H ({epilepsy, idiopathic generalized, susceptibility to, 6})
PAX4 (diabetes mellitus, type 2)
